Acetyl-carnitine deficiency
Homo sapiens, Enrichr library Rare Diseases GeneRIF Gene Lists

Set type: genes associated with a disease
Resource: https://www.ncbi.nlm.nih.gov/gene/about-generif

Genes (11):
ACADSB, APOE, CRAT, HMGCL, LPIN1, MLYCD, MMACHC, MMUT, PRKAG3, SLC25A20, TXNIP
